Relations of Homo sapiens RSC1A1 in curated interaction databases, through Pathway Commons

RSC1A1 interacts with ANXA2 (BioGRID) [PMID 27555600]; DDI1 (IntAct/BioGRID) [PMID 26186194, 28514442, 33961781]; HSPD1 (BioGRID) [PMID 27555600]; LSM8 (BioGRID) [PMID 21988832]; ODC1 (BioGRID) [PMID 27555600]; RACK1 (BioGRID) [PMID 27555600]; RAD23B (IntAct/BioGRID) [PMID 32296183]; SOD2 (BioGRID) [PMID 27555600]; SPP1 (BioGRID) [PMID 27555600]; UMOD (BioGRID) [PMID 27555600]; VIRMA (BioGRID) [PMID 29507755]; ZG16B (IntAct/BioGRID) [PMID 28514442, 33961781].